Organism: Homo sapiens
Source: miEAA, miRTarBase mature

microRNAs (30):
hsa-miR-4645-5p, hsa-miR-550b-2-5p, hsa-miR-4642, hsa-miR-1271-3p, hsa-miR-548au-3p, hsa-miR-4692, hsa-miR-6749-3p, hsa-miR-4279, hsa-miR-8073, hsa-miR-5588-5p, hsa-miR-4514, hsa-miR-7113-3p, hsa-miR-6779-3p, hsa-miR-5193, hsa-miR-550a-5p, hsa-miR-1233-3p, hsa-miR-1914-5p, hsa-miR-449c-5p, hsa-miR-4673, hsa-miR-6845-3p, hsa-miR-4722-5p, hsa-miR-4720-5p, hsa-miR-339-5p, hsa-miR-34b-5p, hsa-miR-2682-5p,
hsa-miR-660-3p, hsa-miR-221-5p, hsa-miR-6889-3p, hsa-miR-550a-3-5p, hsa-miR-4799-3p

microRNA set: KCNJ11
